Disease: congenital myasthenic syndrome 3C
Species: Rattus norvegicus
Database: Alliance of Genome Resources disease annotations
Description: A congenital myasthenic syndrome characterized by autosomal recessive inheritance of postsynaptic neuromuscular junction defects, low amplitude of the miniature endplate potential and current, and early-onset muscle weakness that has material basis in compound heterozygous mutation in the CHRND gene on chromosome 2q37.
Identifier: DOID:0110664
Synonyms: CMS3C; congenital myasthenic syndrome 3C associated with acetylcholine receptor deficiency
Parent terms: is a autosomal recessive disease; is a congenital myasthenic syndrome
Evidence codes: IEA electronic annotation

Associated genes (1):
- Chrnd (cholinergic receptor nicotinic delta subunit): implicated via orthology, IEA based on CHRND (Hsa)
